LRCH1 (Homo sapiens): relations recorded in curated interaction databases

LRCH1 interacts with ABCB8 (BioGRID) [PMID 33961781]; ATP2A3 (BioGRID) [PMID 33961781]; CALD1 (BioGRID) [PMID 35271311]; CALHM4 (BioGRID) [PMID 33961781]; CALM1 (BioGRID) [PMID 35271311]; CALM2 (BioGRID) [PMID 35271311]; CALM3 (BioGRID) [PMID 35271311]; CALML3 (BioGRID) [PMID 33961781]; CCNB1 (BioGRID) [PMID 33961781]; CCNF (BioGRID) [PMID 36114006]; CDC42 (BioGRID) [PMID 31871319]; CERS6 (BioGRID) [PMID 33961781]; DOCK6 (IntAct/BioGRID) [PMID 32203420, 33961781]; DOCK7 (IntAct/BioGRID) [PMID 24255178, 29467281, 32203420, 33961781, 35271311]; DOCK8 (IntAct/BioGRID) [PMID 24255178, 25416956, 28514442, 31515488, 32203420, 33961781]; DSG4 (BioGRID) [PMID 33961781]; DSTYK (BioGRID) [PMID 33961781]; DUSP14 (BioGRID) [PMID 33961781]; DYRK1A (BioGRID) [PMID 30773093]; EGLN3 (IntAct/BioGRID) [PMID 26972000]; ESR2 (BioGRID) [PMID 29509190]; HEPHL1 (BioGRID) [PMID 33961781]; KCNK3 (IntAct) [PMID 36012204]; KIF14 (BioGRID) [PMID 31586073]; LRCH2 (BioGRID) [PMID 33961781].
LRCH1 interacts with LRCH3 (IntAct/BioGRID) [PMID 24255178, 28514442, 33961781]; LRCH4 (BioGRID) [PMID 33961781]; LRRC15 (BioGRID) [PMID 33961781]; LYG2 (BioGRID) [PMID 33961781]; MIF (BioGRID) [PMID 35271311]; MOB1A (IntAct/BioGRID) [PMID 24255178, 37536630]; MOB1B (IntAct/BioGRID) [PMID 24255178, 37536630]; MYO6 (IntAct/BioGRID) [PMID 29467281, 35271311]; NOTCH1 (IntAct/BioGRID) [PMID 23022380]; NTRK1 (BioGRID) [PMID 25921289]; PIK3C2A (BioGRID) [PMID 33961781]; PPP1R15B (BioGRID) [PMID 33961781]; PSME1 (BioGRID) [PMID 33961781]; RNF2 (BioGRID) [PMID 24457600]; RNF4 (BioGRID) [PMID 29180619]; S100A3 (BioGRID) [PMID 33961781]; SELENBP1 (BioGRID) [PMID 33961781]; SMAD3 (IntAct/BioGRID) [PMID 18729074]; SUGT1 (IntAct/BioGRID) [PMID 25036637, 33961781]; TAP2 (BioGRID) [PMID 33961781]; TMEM131L (BioGRID) [PMID 33961781]; TMEM14A (IntAct/BioGRID) [PMID 32296183]; TMEM14B (IntAct/BioGRID) [PMID 32296183]; TMEM38B (BioGRID) [PMID 33961781]; TNIK (IntAct) [PMID 31413325].
LRCH1 interacts with TRIM29 (BioGRID) [PMID 33961781]; TRIM67 (BioGRID) [PMID 36215168]; TULP3 (BioGRID) [PMID 33187986]; VSIG8 (BioGRID) [PMID 33961781]; XPO1 (BioGRID) [PMID 26673895]; YWHAE (IntAct/BioGRID) [PMID 31980649, 35271311]; YWHAZ (BioGRID) [PMID 35271311]; ZRANB1 (BioGRID) [PMID 35944360]; ZUP1 (BioGRID) [PMID 29576527].